congenital nervous system abnormality
Drosophila melanogaster, Alliance of Genome Resources disease annotations

Identifier: DOID:2490
Synonyms: congenital neurologic anomaly
Parent terms: is a physical disorder; is a nervous system disease
Child terms with annotated genes: lissencephaly (39); periventricular nodular heterotopia (5); anencephaly (9); neurodevelopmental disorder with structural brain abnormalities and craniofacial abnormalities (1); progressive microcephaly with simplified gyral pattern and cerebellar hypoplasia (1); subcortical band heterotopia (3); tubulinopathy (7); microcephaly (151); holoprosencephaly (21)
Evidence codes: IEA electronic annotation

Associated genes (1):
- DCX-EMAP (Doublecortin-domain-containing echinoderm-microtubule-associated protein): implicated via orthology, IEA based on Eml1 (Mmu)

Further genes annotated to more specific terms (221):
14-3-3epsilon, achi, Act42A, Act57B, Act5C, Act79B, Act87E, Act88F, Adar, al, AlaRS, AlaRS-m, ALiX, alphaTub67C, alphaTub84B, alphaTub84D, alphaTub85E, ana3, Ankle2, Arf1, Arp53D, asl, AsnRS, AsnS, asp,
ASPP, Atpalpha, barr, bchs, beta'COP, betaCOP, betaTub56D, betaTub60D, betaTub85D, betaTub97EF, Blm, boi, Bub1, BubR1, cana, Cap-D2, Cap-D3, CASK, Cdk4, Cdk5, Cdk5alpha, Cep135, cerv, CG10366, CG11007,
CG11899, CG12728, CG13248, CG13978, CG14618, CG14882, CG15483, CG15651, CG17528, CG17883, CG2201, CG2224, CG31145, CG32069, CG3253, CG32756, CG42299, CG42300, CG42557, CG4282, CG4707, CG4849, CG4907, CG5087, CG5342,
CG5535, CG5708, CG5757, CG6179, CG6254, CG6287, CG6962, CG7255, CG8388, CG8950, CG9107, CG9876, cher, ci, cmet, cnn, Col4a1, crn, Csl4, Ctu2, Cypl, CysRS, dco, Dg, Dhc64C,
dia, dikar, Dna2, Dph1, Dsp1, Eaat1, eco, eEF5, eIF2γ, Eip63E, enok, Exo70, futsch, GEFmeso, Glos, Gmppb, Grip163, Grip75, Grip84, hbn, hd, hh, HisT, hth, ihog,
kat80, Klp61F, kz, l(2)05287, Lam, LamC, Lis-1, Mad1, mad2, Manf, MCPH1, MED17, mei-41, Mnt, mute, NANS, neb, Nedd4, nero, Nhe3, Nos, Not1, NSD, Nuak, nudC,
nudE, Nup107, Nup133, Nup37, opa, Optix, p53, pch2, PGAP1, ph-d, ph-p, PIG-N, Plap, Plp, pn, PNKP, PPP1R15, Prosbeta6, ptc, PTPMT1, Pus7, qjt, Rab18, Rab3-GAP, Rab3GAP1,
rad50, rdx, RpL10, rt, SA1, SA2, SAK, Sas-4, Sas-6, Sdic1, Sdic2, Sdic3, Sdic4, SdicA, SdicB, SdicC, Sec71, SerRS, Sh, shot, SIDL, slif, SMC5, Snapin, sti,
sw, t-Grip84, Tcs1, Tcs3, Tcs5, Tcs6, Tmtc3, Tpc1, Tpc2, TrpRS, Tti1, tw, vis, Vps13, Vps13B, Wdr62, Wdr81, wls, wuho, Yip1d1, zfh1
